# SSH3

Organism: Homo sapiens
Source: Harmonizome dataset DEPOD Substrates of Phosphatases
Set type: phosphatase
Association: substrate-phosphatase associations from curation of literature and protein informatics databases
Measurement: association by data aggregation

slingshot protein phosphatase 3. The ADF (actin-depolymerizing factor)/cofilin family (see MIM 601442) is composed of stimulus-responsive mediators of actin dynamics. ADF/cofilin proteins are inactivated by kinases such as LIM domain kinase-1 (LIMK1; MIM 601329). The SSH family appears to play a role in actin dynamics by reactivating ADF/cofilin proteins in vivo (Niwa et al., 2002 [PubMed 11832213]).[supplied by OMIM, Mar 2008] (NCBI Entrez Gene Database, 54961)

Genes (1):
CFL1

Link: http://www.koehn.embl.de/depod/showp.php?gene=SSH3
